lysophospholipid acyltransferase activity (GO:0071617)
Mus musculus, miEAA, GO Annotations indirect mature

microRNAs (5):
mmu-let-7b-5p, mmu-miR-181a-5p, mmu-miR-30e-5p, mmu-miR-324-3p, mmu-miR-425-5p
